Gene list: sterol biosynthetic process (GO:0016126)
Species: Caenorhabditis elegans
Database: WormEnrichr library Coexpression Predicted GO Biological Process 2018
Set type: genes predicted for the term from their co-expression with genes already linked to it

Genes (103):
aex-5 amph-1 apb-1 apl-1 apm-1 asd-2 asp-13 bli-5 C17C3.1 C17H11.6 C26C6.9 cal-5 cdd-1 cdf-2 cki-1 cls-1 cmd-1 cox-5A cpz-1 ctl-2 ctsa-2 cwn-2 daf-16 dbt-1 dhs-28
dsh-1 eat-16 ech-6 ech-8 egl-9 elo-5 elt-3 ergi-3 F21G4.1 fkb-1 flr-1 fnta-1 fos-1 gcp-2.1 gpa-17 gst-42 gtf-2A2 his-71 hrpa-2 iff-2 isp-1 kgb-1 kqt-2 let-381 let-60
let-767 lgc-54 lig-4 lin-26 lpin-1 ltah-1.1 mab-31 maea-1 maoc-1 mecr-2 mgl-1 nhr-31 nhr-8 nhx-5 obr-3 pfut-1 plpp-1.2 pmk-3 pptr-1 pqm-1 prx-14 R07E3.4 R09F10.1 R12E2.11 rcan-1
rer-1 rfip-1 rft-1 rnf-121 rpl-11.2 slc-25A10 sma-3 sma-6 srdf-2.2 sucl-1 svh-2 sym-2 ttm-5 twk-13 twk-18 unc-115 unc-43 unc-83 unc-97 vha-10 vha-14 vha-17 vha-2 wht-1 Y22D7AL.10
Y53G8B.1 Y54G11A.9 Y82E9BR.14
